microRNA set: electron transport coupled proton transport (GO:0015990)
Species: Homo sapiens
Database: miEAA, GO Annotations indirect mature

microRNAs (43):
- hsa-miR-361-5p
- hsa-miR-149-5p
- hsa-miR-760
- hsa-miR-196a-5p
- hsa-miR-4733-3p
- hsa-miR-4696
- hsa-miR-296-3p
- hsa-miR-17-5p
- hsa-let-7c-5p
- hsa-miR-5588-3p
- hsa-miR-92b-3p
- hsa-miR-26b-5p
- hsa-miR-455-3p
- hsa-miR-1226-3p
- hsa-miR-4433a-5p
- hsa-miR-26a-5p
- hsa-miR-652-3p
- hsa-let-7a-5p
- hsa-miR-708-5p
- hsa-let-7f-5p
- hsa-let-7e-5p
- hsa-miR-99b-3p
- hsa-miR-1180-3p
- hsa-miR-193b-3p
- hsa-miR-423-5p
- hsa-miR-766-3p
- hsa-miR-92a-3p
- hsa-miR-125b-2-3p
- hsa-miR-23b-3p
- hsa-miR-146b-5p
- hsa-miR-186-5p
- hsa-miR-16-5p
- hsa-miR-320a-3p
- hsa-miR-488-5p
- hsa-miR-550a-5p
- hsa-let-7b-5p
- hsa-miR-1301-3p
- hsa-miR-615-3p
- hsa-miR-662
- hsa-miR-378a-5p
- hsa-miR-196b-5p
- hsa-miR-1-3p
- hsa-miR-744-5p
